# negative regulation of oocyte maturation

Organism: Canis lupus familiaris
Source: Gene Ontology annotations
Aspect: biological process
Evidence codes: IEA electronic annotation; ISS sequence or structural similarity

Any process that stops, prevents or reduces the frequency, rate or extent of oocyte maturation.

Genes annotated directly (1):
- WEE2 (WEE2 oocyte meiosis inhibiting kinase): involved in, IEA; ISS

Identifier: GO:1900194
Synonyms: down regulation of oocyte maturation; down-regulation of oocyte maturation; downregulation of oocyte maturation
Parent terms: is a regulation of oocyte maturation; is a negative regulation of cell maturation; is a negative regulation of reproductive process
Regulates: negatively regulates oocyte maturation
